Organism: Homo sapiens
Source: GeneSigDB
Tissue: Head and Neck Cancer
Study organism: Human
Platform: affy_U133A
Source paper: PMID 15558013, FigureS1b1

Genes (75):
AC011385.1, ADCY8, ARHGAP33, ARHGEF7, ATP6V1C1, BASP1, BBC3, BCO1, BCORL1, CA6, CACNB4, CDH6, CEACAM21, CEP164, CIDEC, CNNM2, CNPY4, COL2A1, CORO2B, DENND2A, DRC11, DRG2, EDA, EPPIN, ERBB4,
FAT1, FGF1, GABRB3, GATA2, GPATCH2L, HGH1, HOXC8, IFNA17, INSL5, KCNJ5, KLF12, KSR1, LIM2, MYO1B, MYO7A, N4BP2L1, NLRP1, NNAT, NPHP4, NR4A1, NXPH3, ONECUT1, OPRK1, PCDHB6, PDE6A,
PIK3R5, PKD1, PLCB4, PMP2, PRKN, PSG2, PSG6, PTCH2, PVR, RAI1, RAPGEF1, RHPN1-AS1, RPH3AL, SBNO2, SEZ6L, SHANK2, SLC22A2, SOX10, STARD13, TDRD1, THSD1, TLL2, TMEM143, XIST, ZMYND8

Signature: HeadandNeck_O?Donnell05_93genes
Supplementary Figure 1b Complete list of genes in signature set for lymph node metastasis in head and neck squamous cell carcinoma Genes Upregulated in N+ Primary Tumors
